# Lung_Mahadevan05_09genes

Organism: Homo sapiens
Source: GeneSigDB
Tissue: Lung
Study organism: Human
Platform: affy_U133A
Source paper: PMID 15735009, Table31

Table 3. Selected genes that were induced at least (2-fold) SLR of ? 1 in response to DBP exposure NOTE: Selected genes that were induced by at least a SLR of ? 1 in response to BP treatment. The data represents mean ± SD where n = 2 arrays per treatment. All genes were significantly altered (P ? 0.05) on exposure to SRM 1649a except for those indicated as not significant (NS) following the gene symbol

Genes (9):
CDH1, RAB6A, DDB2, CCN2, TFPI2, GADD45A, FAS, CDKN1A, MTUS1
